PD086056
Homo sapiens, Probes & Drugs

Targets (5):
- DPP9 (dipeptidyl peptidase 9): cellular pActivity 5.19
- DPP4 (dipeptidyl peptidase 4): biochemical pActivity 4.64; cellular pActivity 5.1
- FAP (fibroblast activation protein alpha): biochemical pActivity 7.57; cellular pActivity 6.92
- PREP (prolyl endopeptidase): biochemical pActivity 8.35
- DPP8 (dipeptidyl peptidase 8): cellular pActivity 4.96
